Organism: Homo sapiens
Source: Harmonizome dataset ENCODE Transcription Factor Targets (part 3 of 4)
Set type: transcription factor
Association: target gene-transcription factor associations by binding of transcription factor near transcription start site of gene
Measurement: transcription factor DNA-binding by ChIP-seq

Genes, continued:
DYNLT5, MIR3151, RNF103-CHMP3, ANKHD1-EIF4EBP3, ADAD1, QRFP, RAB22A, GARIN5A, ACTN2, NOTCH2NLA, SAMTOR, DENND3, MRPL24, WDCP, IER5L, GATAD2B, MAP1LC3B, GNAO1, KICS2, TEAD4, PALD1, RNF130, PCDHA12, NFYB, CCDC74A,
ALDH4A1, LOC283856, CSK, PTPN4, OPTN, POGK, KLF3, ALMS1P1, METTL25B, LINC02897, CEP43, SF3B2, C6orf52, MTRF1, PLXDC1, CRB3, DENND2A, COX6A2, ENKD1, APBB2, TAB3, DNAAF2, MTG2, RAB20, CD7,
SACM1L, ELP6, TBC1D32, NOL6, KLHL38, RNU12, GOT1, KIFC3, CAPRIN2, TMEM217, BRD2, MAGI3, SNORD46, GLIPR1L2, MIR4258, HLTF, MRPL38, ESYT2, SDC4, MIR595, SNORA25, H2BC7, PASD1, PAQR4, RETREG2,
CRB2, PARP6, NOLC1, NEURL4, TIAL1, BPTF, LOC100506083, PROCA1, KLHL26, SPG11, TMEM38A, SLC7A14, BTN3A2, SLC38A1, CDC7, TMED10P1, CEP15, SFPQ, ST20, ALG8, ENPP5, LOC100507156, IGFL4, PRMT7, RTF2,
THAP7, CENPI, TMEM140, TMEM42, CYBA, RNF216, IPO4, LOC645434, ABCE1, FAF2, HMGN2, RCCD1, HMOX1, EPG5, IL4I1, PPIL3, NEK4, DRC4, EXO5, RLF, MYL12B, RARA, MIR4761, RPL39L, STAP2,
MICOS10-NBL1, GPR155, CHCT1, TEX264, MBTPS2, HBZ, KLLN, DEDD2, OTUD5, PSG6, MTERF1, LONRF3, PMS2P5, KRR1, PSMD8, DNAI2, CHIC2, SFN, RUNX3, DOCK5, OCLN, LOC100288974, DDR2, IGHMBP2, QTRT1,
GADD45G, HMGN4, APEX1, PDXK, SLC4A1, NCOA5, STAMBPL1, MEIS1, APOBEC3F, EEF1DP3, PEAK1, SAT1, MCOLN1, PRR11, MIR4665, MAL2, MRPS33, CYB561, CEP83, MLPH, CDC25B, SNORA21, MIR3180-1, CUX2, BRD8,
KCNH1, SMARCA2, GPC4, FBXL6, CDKN2B-AS1, MCUR1, GRID1, P4HA1, MAP6D1, SWAP70, RAC2, PCBD2, MACO1, EHD4, SEMA6A, RPS4X, RGS14, ADGRA2, PHF14, SNRPF, GART, HPSE, LY75-CD302, AKR1C1, CPVL,
PALB2, FCGR2A, GPR31, ATXN7L3, TLNRD1, INSL4, PIR, CIMAP1B, NUDT14, RNU4ATAC, DCTN6, CBY1, ASIC1, GSX2, NRM, CYP4F11, LEKR1, CHD1, SLC25A53, GUK1, CFAP61, CDK12, CS, CD58, DDHD2,
EXOC7, TBC1D8, PPP3CC, MUC1, ACTG1, ARMC3, GPS1, ICE2, MSH4, BEX4, ELMO2, ASB7, SHROOM2, ATP5MF, SATB2, ERCC1, COG3, EML2, FGG, LINC00111, ORMDL3, SMARCB1, SNORD49A, FADS2, MIR3529,
FOXD4L5, CLIP4, PLBD1, GPATCH3, POLR3G, MIR3190, NR4A2, NFRKB, NIPAL3, SMAD2, DECR1, CTC1, DPM3, CDK10, ST6GAL2, NADK2, E2F4, POFUT4, NPC2, KIAA0825, SRSF8, IL3RA, PARP16, LINS1, DDX19A,
OGFOD2, KRTAP5-11, SLC9A8, OSGIN1, OTOS, CAVIN4, PRR14, ACAD10, SMG6, E2F8, CIAO2A, KLF10, RNF20, CINP, MGC15885, RCOR3, ATAD5, AMD1P2, ADCY3, PLEKHH3, PITPNC1, DDX60L, HROB, SEPSECS, CCDC61,
CYP2D7, DACH1, RABGEF1, LOC100190986, IL40, SLC35A3, DUSP15, AP1S2, PCDHA4, MIR3678, FAM90A1, ILF2, SLC25A40, PRPF4, CLNK, LOC285847, BLOC1S5, MRPL33, AFF4, LHX2, CHD7, LINC01600, MIR641, MRPL27, MIR4461,
RPS19, CTCFL, ADRA2A, MIR647, SNTB1, GEMIN2, MST1P2, COL18A1, SYN1, TMCO6, EMC6, DIP2C-AS1, IGFBP3, ETFDH, GLMP, BECN1, H2AZ2, MGC45800, SESN1, SEZ6, SRGAP1, C12orf60, SC5D, C2CD4A, PARP1,
MIGA1, CES2, CLYBL, ARSA, MAFB, PRTN3, LOC100507373, MEX3D, GPR176, MON1A, RTEL1, METTL15, ARPC4-TTLL3, SLC39A8, PDE8A, GTF2H2B, KDM3B, HSPA5, MFNG, PPIEL, MBD3, TAF1D, RAB5C, CHST8, HIF3A,
DEAF1, SLC34A3, MORN4, TCHP, GARIN5B, CEP152, DAG1, CUL3, EHD2, MIR3936HG, NCOA6, FNDC3B, PI4KA, BLOC1S2, CTU1, ADAR, RBBP4, PPA1, KIF6, PGBD1, IFI27L2, NPC1, RGS7, GPR3, DNAJB8,
IFT27, MS4A5, NTRK1, B4GALNT1, POLR2I, NUDT5, ADAMTS19, APMAP, SPINK9, EYA1, DENND10P1, SNORD35A, DUSP2, CENPE, MROH8, KRT10-AS1, MINDY1, SLC6A9, RASIP1, DLST, MIR623, CDC50CP, ACTN4, PLIN3, SLC39A11,
IPO9, PWWP2B, ICE1, PSME2, GOT2, CLCA1, CD180, SHMT2, PRDM15, MAB21L4, DNAJC18, LIMS3-LOC440895, CCNA2, CCDC169, DCTD, DGAT2, NDUFV3, SOCS5, ADAMTSL4, PSMA5, RTL8A, AMN, ATP6V0E2, SLC16A1, DOCK9,
MICAL2, DDX5, RPS3, FAM86C1P, ELOF1, LINC00240, SNRPB2, HNRNPA3, SNORA17A, PLEKHA6, LOC391322, INF2, PLIN2, C1orf94, ARMC8, TMEM131L, FAM76B, PEX3, P3H3, DDX59, RGPD5, LINC00479, NEDD8, SNRPD2, CDS2,
FBXO21, AFDN-DT, RASSF10, RND3, STK11IP, RSBN1L, RIC8A, CPNE3, CCDC51, CRYZ, SLC25A6, HOXA5, SLC50A1, CT45A2, AAR2, HARS1, PLRG1, KDM2B, ELMO3, SLCO4A1, TGM3, CFAP97D1, KIF26B, LIMS1, DNAJC2,
SLC3A2, NSMCE3, PRRC2C, MKRN1, CATIP, BTN1A1, TMEM150A, S100A3, ABHD14A, SPR, MIR4442, IP6K2, LMF2, DYDC1, MAD1L1, ERI3, KEAP1, ABCC4, NR3C2, TEF, ENOX1, ELP5, MARCHF2, PPM1A, LOC100505795,
DOCK11, GNAI1, SLC35G6, COMMD3, NAALADL2, PIERCE1, B3GNT1, MAGIX, LOC284632, PLSCR5, MRPL41, NUDT16L2P, FASTKD2, NUDT18, DHFR2, ARMH1, TAS1R1, SAMD10, RBAK-RBAKDN, PAEP, KCNH3, LINC00159, LDHA, DTWD1, SLC10A3,
DHX30, MCM4, KCTD6, LIN7B, ACTR1A, MIR22, MAP4K3, ADORA2A, DDX11L10, HMGB2, PSME3, EPN2, GNPDA2, BIRC3, CDC25A, RAP1GAP, H3C14, MTMR3, EGR1, SIM2, RPP38, AHR, ATG2A, XTBD1, SNORD61,
CDO1, TIGAR, MIR4521, ODF2, MIR4756, BSCL2, ATP1A3, CA5A, ST7-OT4, MRPL3, TBCD, PPM1L, SLC25A44, CHURC1, LOC100289561, TNS3, DMAC1, MRPL17, TMEM183BP, ELK1, SUN1, COL9A3, MT2A, STEAP3, PARL,
SLC16A13, LINC00652, ANAPC7, ICAM4, HGFAC, OSBPL7, MMUT, C1GALT1, MARCHF8, IL19, CCDC82, MICAL3, EDEM3, TBX2, KHNYN, EIF4G1, RASGRF2, SLC6A8, CZIB, SYCP2L, SSBP4, ESYT3, NLN, TMTC3, SPATA20,
FLJ42627, MIR3621, KAT14, TMEM97, ARHGEF19, ENO3, JAGN1, RABL2A, PRR9, GPT, ATP5F1A, PRR5, HSCB, ELOC, PMS1, SRP19, CALM1, CTAGE15, ATP6V1A, TMEM248, LOC148709, FNDC4, THOC5, KMT2A, NRXN3,
ELFN1, POLD2, ARHGEF1, NAE1, SNRNP35, PPP1R14B, RPF2, CDH15, SLC7A6, EP400, CARHSP1, HHLA1, ARAP1, CMAS, PKN1, CMTM7, TK1, CDKL5, COA7, GRHPR, FNBP1, HUS1, ANXA11, ENTPD8, RAMAC,
TBC1D15, DECR2, DNAAF19, DHX9, GTF2H2C, CCDC110, CDC6, GAL3ST2, ITFG2, PCOLCE, SGTB, ILRUN, SRSF11, SLC27A2, PRICKLE4, FGFBP3, H2BC6, PDZD7, TEN1-CDK3, TMEM91, TMEM205, RRN3P3, PRSS42P, RASGEF1B, KRT71,
ANGPT2, PELP1, FXYD1, TMEM100, HSPE1, MTMR8, CST5, SVIL, STAT3, COPZ2, ADAM22, PDSS2, ACAD9, SLEAR, PSTK, DCXR, CCL1, RHNO1, ERRFI1, FRG1, RAB6A, RNF121, IGSF21, SMUG1, BICC1,
MIR2861, MOCS1, SNORA80B, BPIFB1, RPL29, SNORD50B, GPRC5B, CBX1, LINC00475, LSM14A, QPCTL, PDLIM7, CCDC50, PRR23A, MIR33A, B4GALT7, CAMKK2, PPP1R9B, SRSF2, ALPL, PCID2, SNAPC2, SNORD45A, AKAP8L, SORT1,
HAR1B, SSRP1, PPM1G, SPECC1, FAM162A, BTF3, FOXK2, DNLZ, ABCC1, PIK3R1, ABCA7, TMF1, PEX7, MTNAP1, GRB2, ESRP1, MIR4252, RLIG1, HSPA2, SPATA17, MED18, RRP8, ERGIC2, PPP3R1, CEACAM6,
SLC4A10, ASXL1, SLC12A8, TNFRSF10B, MALAT1, MIR1469, PCTP, MRPL53, NGDN, RBKS, PEX26, MRTFA, NAA16, RIBC2, BUB3, SPCS2, CUL7, SUGCT, RP9, SRP72, FOXN2, IGF1R, LDAF1, ATF6B, PXK,
DLD, KMT2E, SOX11, CDCA5, SNORA31, KAT8, TM9SF1, ANKRD37, SNAR-C3, SH3TC1, LUC7L, CLASP1, MIR2276, SERF1B, ECH1, YJU2, PDCD6IP, NBR1, MIR10A, IGFN1, FASTKD4, HNRNPR, TMEM138, BTD, SNAP91,
SLC17A2, ARK2N, DNAJB6, TMEM258, TDRD10, STRIP2, FOXN1, MRPS26, COX7A2L, CHCHD6, PFN2, HDHD5-AS1, ASIC4, ERICH1, NOTCH1, FLJ42351, FGFR1, TMEM128, DPY19L2P2, EMC2, CRYAB, POLQ, SPDYE2, PLEKHH2, PRXL2C,
MINK1, NOP14-AS1, OTUD6B, LOC100129027, DNAJC9-AS1, SOX2, MAFA, POLR2B, TCIM, STOM, GDF11, ADCK1, STAG3L2, PARD3B, MT1X, DUX4L7, IMPA1, NUMA1, ANG, LOC642236, LRRC34, CYB5R4, RARB, PPM1E, POLR2D,
MIR4764, SYS1-DBNDD2, LRCH3, AKR1A1, MIR708, NPAS4, MRPS34, NTAN1, ARSB, CFAP69, RBFA, BNIP1, NBEAL1, RPUSD4, TSLIG3B, SNHG20, NUF2, PTCHD4, CYB5R1, H2AC13, NT5C3A, PAG1, MEIG1, GATA3, CRBN,
CSMD2, MIR3679, NEK10, LYSMD4, RIMOC1, LOC100289361, DDX42, PIGY, MIR3939, SLC25A30, SAAL1, DSP, SORBS1, MED20, LINC03033, NSUN5, TBP, CCP110, CDH24, ITGB1BP1, SNX1, MRPL14, RPS25, ASB6, CEND1,
MEPCE, SNORD48, POU2F1, TNFRSF1A, SP140L, CMTR2, PAK6-AS1, TMX2, POLR3K, LRRC8B, RGS12, CRIM1, SPRING1, CCT6B, RPS15A, PSMD14, POLR3B, NEK8, EPRS1, PIMREG, SLC26A1, PUM3, SMPD2, RTTN, COIL,
MPHOSPH10, HOXB5, TMUB1, ATP6V1F, CHST15, AGPAT1, HNRNPC, GGT5, BST2, MAP3K3, SYT1, BKGD, MYLK, RPS27A, FEM1B, NUP50, COA1, ATPSCKMT, PRAME, COLEC12, TEFM, SNAR-E, NECAP2, PDE7A, GNPDA1,
RTN4RL1, GAB2, ARL1, DDX52, RHOC, ACADVL, SP1, PIGP, THBD, OSBP, RAB40C, TNKS2, HAPLN1, RNF19B, MEF2A, SNORD105, ELP4, CA5B, GLS, MIR3618, SYNGAP1, ANKS6, TNFRSF18, CWC27, PLIN4,
C11orf21, IL6R, CHTOP, C22orf39, HRAS, EXTL3, TCF12, NPTX2, KCNJ2, MINAR1, IFT22, RHOU, CRLF1, PRMT3, CALHM6, GEMIN8P4, BTC, ANKRD13B, POLE2, TATDN2, ALDH5A1, CCK, FANCG, TFAP4, CACNA1B,
FAM222A, SNORD63, TMEM79, PLEKHM1, RPAP2, STMN3, B3GALT2, ANO6, MVB12A, SP100, MBLAC2, BRDT, HOXC12, PARP3, IRX1, PREX1, ING2, PITRM1, TAOK2, CSTB, CCDC33, AAMDC, RPS2, OGA, IFNAR1,
KMT5A, PHYH, CENPH, TDP1, IARS1, CFAP36, C18ORF21, ABCA3, SNORD65, CREBRF, ALDH3B1, CARD9, EP400P1, CSF1, SBDSP1, ANGEL1, LENG1, RBM25, ISY1-RAB43, EXTL2, CLPTM1, NTSR2, TBC1D3P1-DHX40P1, CLEC18B, ZBED8L,
PLD3, CTU2, AKR1B15, TFPI2, FBXO28, SYTL2, CDON, MRPL23-AS1, SNORD28, ARL10, COPG1, KIAA1958, PUS10, ITSN2, SACK1C, LNX2, SSPN, MYL6B, H2AX, THAP12, MAP6, H3C15, PRTG, METTL18, LIMS4,
TMEM45B, PDHB, CORO1B, DTX3L, CYRIB, MAFF, THOC6, LINC01465, ISX, KIAA2013, DHRSX, MIR4729, OGN, SLC11A2, H3-3B, GUCY1B2, TGM1, CBFA2T2, THAP9, MAML3, LOC100126784, LINC00163, GLRX3, HSPE1-MOB4, HNRNPUL2-BSCL2,
HELB, LOC613038, SNHG5, GSE1, MYH7B, TCEAL1, TMEM240, IQSEC3, ERVK13-1, LOC100506730, LAMTOR3, MYBPC2, SCFD2, SMA4, CCS, PRMT2IP, PDIA5, ADK, DOK4, GJC3, PRKN, ARHGAP11A, DCP2, BORCS7-ASMT, COXFA4L2,
TIMM10B, ADAMTS2, ASS1, PAFAH1B2, CRYBB2P1, RPS23, FARP2, IWS1, RNF139, CNKSR1, RNF135, CD46, PDX1, ACOX3, SIX4, RPL13A, SLC26A11, SNORD57, POMT2, SLK, FSTL3, CDC42EP3, EXOSC5, TIMM10, IFT52,
POLD3, ARMC2, RIPPLY2, MRPS23, EFNB3, FBLN7, ADAMTS15, H1-5, RNU6ATAC, GATA4, MARCHF4, R3HCC1L, SRRD, SNORD114-24, NPM3, AK2, CENPS-CORT, C20orf96, HAS3, NPLOC4, LOC643770, ABCB8, NR1H2, RPS11, IFI30,
ATP11A, TATDN3, MIR1306, NVL, SLC35E3, TMEM144, MIR4678, DNAJC16, CNBP, CDC5L, GATM, GABARAPL1, LYPLAL1, DNAI7, EXOG, NTN4, BASP1, PREP, CUX1, PACRG, MACROD1, AKAP1, BORA, COPS6, SLC25A28,
CCNT1, SPHK1, H2BC26, PRKAR1B, CTNS, GTF2IRD2, PMPCB, ARRDC2, DARS1, DPY19L2P3, LOC100130417, THSD1P1, SAFB, EME1, BBS1, CASD1, NFS1, MARK3, RBM14-RBM4, MTMR10, NDUFAF5, NGB, DHRS3, FSD1L, NMB,
ARHGAP27, EPB41L4B, RASSF6, SCARNA27, EZH2, GRAMD2B, FLJ43681, TENT2, PMEL, F11R, SCNN1G, SYNPO2, SLC9A3-OT1, MIR4499, BTF3L4, INSR, FOXD1, LOC81691, ITGB1, GALNT14, MCM5, ALOXE3, SMN1, ESF1, PGAM2,
SUPT4H1, LSM3, CLEC11A, BOP1, CCNO, CEP63, RAB39A, CEACAM3, TMEM63A, MSL2, SCPEP1, MIR4736, MIAT, CYP2S1, RPL3, TRAPPC14, SEMA7A, TMBIM4, TMEM239, IDI1, RASGRF1, NFKBID, CHST13, TGM2, CTNNAL1,
LOX, SNORD36C, PADI6, LRG1, LNP1, LINC01011, PPP2R5C, NAB1, ALKAL1, PLD6, STAM2, CST3, PURG, DNAJB12, SLC34A2, KCNA7, PRRC1, MRGPRX3, TIAM1, SLX4IP, LOC646268, SNAR-A14, NUDT4B, MIR718, FLNA,
ANKRD20A2P, SYNJ2BP, GADD45GIP1, LMTK2, DUSP14, MIR19B1, SPOUT1, MIR3199-1, MELK, TLCD5, NOD2, FAM53A, PPP1R12B, TMED3, SEC31A, SOAT1, THAP8, ADH1B, PRXL2B, POLD4, MAST3, CRY1, RHOBTB2, ARHGAP39, POFUT3,
RAP1B, PGM3, PRSS50, SLC2A7, LASP1, ANAPC4, ADAMTS17, MST1L, MVP, PANX1, FAM180A, MAP7, NLK, H1-4, SLC38A8, ABLIM3, SNRNP27, ENDOV, MAP4K1, MAP2K1, FAM27B, CARMN, CLU, PLXNB3, EEF1AKMT3,
KDM4A, RELL1, MNMIP1, PDCL3, LPL, AKR1B10, MFSD8, ADAMTS10, ALX4, OFD1, B4GALNT3, RBAK, FAM174C, ARFGEF2, H2BC18, ITGB3BP, ELANE, DUS4L, DGCR6L, KDM6A, EIF2AK1, CCDC77, LOC100289230, SH2B1, H2AC18,
GSKIP, IFITM1, FNBP4, LOC643441, CDKN2A, GNAZ, SHC1, CPLX3, RNF141, HMGA2, TAMM41, ENPP2, MIR3196, ANKMY2, HEY1, CYP20A1, TBCA, CREB3L4, MIR550A1, TMEM18, C2CD2, AARSD1, TMEM171, RXFP4, TMEM41B,
PCDHA8, CFLAR-AS1, MIR4526, R3HCC1, BRD7, IL17C, PPP1R3D, DHX29, GLUL, MANEA, TAF1C, CEP131, MGC72080, CPE, SNX4, MLX, IFTAP, CKMT1A, HPSE2, NUP54, SIGLEC6, C8G, SLC35B1, RABGGTA, HCG18,
KGD4, SPG7, KRCC1, MIR4741, LDHAL6A, CPSF3, INVS, C15orf61, SLC2A4, LMTK3, MIR635, MOB1A, NXPE3, GPC2, SORBS3, MCM3AP-AS1, SRI, ANKRD53, PIP5K1C, AKR7A2, INTS15, SLC39A9, MIR1292, MRTO4, MYO1E,
DISP3, OSGEP, HMMR, PRECSIT, KSR2, DCAF6, SLC25A31, SOX18, GDPD5, LEMD2, CDC26, SERGEF, SIAH1, MIR663B, MAP1S, FEM1A, BIRC2, HRH1, ROPN1, CCL15, TNFAIP3, TOP6BL, SDC1, NBPF11, MIR4449,
FAHD1, TMEM132E-DT, BMP7, DDOST, PGLS, PTGR2, CYP1B1, FCSK, MIR1253, SH2D1B, TAF11, BEX1, NAPB, ADCY10, ARHGEF10, MBOAT2, FASTKD1, KBTBD6, ASB1, NEDD4, GTF2H1, DIP2B, ORAI2, CUL9, RBM17,
OXT, RAB27A, FYB2, MED23, KIF14, MTMR4, SLC6A4, KAT7, SAFB2, MXI1, TFIP11, HRK, ADSS2, CCDC25, BNIP2, BAZ1B, C8orf82, PDCD7, RABEPK, CES5AP1, POU3F1, BLTP2, ARL17A, STRA13, CREG1,
PABPN1, PPP1R37, MARCO, LOC100289511, CFAP95, SMAD7, HSPA4, MS4A10, MCCC1, CTTN, HP, FKBP15, MFSD1, RFX2, RPAP3, TCP11L2, FAM224A, SREBF1, MIIP, GOLGA6L9, TMEM179B, CDH3, CLEC4M, NPR3, APBA1,
NDEL1, CTDSP1, ATP5MJ, KRTAP10-6, MIR3652, GAPDHS, DNAJC4, DUX4L8, LOC643339, TBCK, EP300, MIR135B, LTBP3, PRKAG2, FAM66D, ALKBH4, NFKB2, RASGRP1, HOXD11, LOC284080, FDPS, KLRC3, CCNG2, APOL4, KPNA1,
BNC2, MIR193A, STK11, ILKAP, SHISA5, MIPEP, AGAP3, BLMH, HIRA, APH1A, NSUN6, RBM12, MGAT1, GPR108, SBNO1, RALGAPA2, ITPR1, NIPA2, DNAJC24, CLEC16A, SARS1, B4GALT2, CCDC107, DSC2, ACTR5,
LOC100131289, CSAG1, PILRA, RSU1, RRP9, MIR4514, SLC25A46, TIMM9, FES, KYNU, ETV3, RBMS2, MIR4260, HSP90B1, MAGI1, SERPINE1, IMMP1L, LONP2, MORF4L2, RAD9A, TBX3, INTU, MIR345, MICU3, LIN7C,
CHAF1A, COA3, SPRY4, DSCAM, MLLT11, MCIDAS, CPAP, FAM27C, RPUSD3, RPL37, ANKRD28, MDK, GINS1, SKA3, CHEK2, CHTF18, ENC1, GLOD4, PLEKHD1, COMMD8, PLA2G4A, REXO4, MUC12, RANBP3, VPS50,
NACC2, SEPTIN7, NHLRC3, AIDA, TNFSF15, TKT, EOGT, CNTLN, DEFB104A, LPIN3, MTAP, MYO10, RNF24, LOC100288069, CNTD1, IRX5, GNAS-AS1, ARMC12, EFCAB7, RAB11FIP2, PDS5A, FNIP2, ERCC6L2-AS1, DBI, RBM34,
PPP1R13L, HSF1, NAA50, CEP120, MIR3148, TJAP1, ATMIN, RACGAP1, NAPG, DDX19B, MAP3K14, EIF3J, ATG16L1, GABRA4, LONRF1, ASMTL-AS1, SMIM43, GHITM, LY75, OTX1, IPO11, SGMS1, HEXIM1, SPEF1, RPS7P5,
GTF2H2C_2, CHFR, HERC2P7, GRK6, GNS, BCAT1, LINC02872, GOLPH3L, DYNC1I1, TMEM126A, INHBB, GABPB1, SLIT1, CCDC6, RCOR2, CCNH, SEC22B, GUSBP11, DCP1B, AQP3, NOTO, SREK1, MIR4738, PIGB, MRPS25,
PIGU, ISLR2, C1orf74, DGUOK, LINC02870, BRPF1, FUBP3, NOP53, LEMD3, CTNNBL1, SPRYD7, MIR4262, PFAS, MED29, NIT1, IER5, NR1I3, NECAB2, PKHD1, PPP6R1, ADRA1A, AHCYL1, HTR1D, SIK3, DMPK,
CELF1, OGT, SLC33A2, MIR4429, EIF4G2, BET1, MTOR, SAP130, ARMCX6, PLK3, PDXDC1, SDHD, ARHGEF12, HSF2BP, ST6GALNAC4, MRPL37, MRPL36, ERLIN1, FARSB, RITA1, CCDC142, IPMK, TENT5A, MAN2B2, H4C14,
IYD, ROCK1P1, SAMD4B, C19orf12, TLX2, SNORA3A, FGF2, LOC100507217, RAB3IL1, PUS7L, MIR10B, FBXO30, CROT, HSPB2-C11orf52, PXDC1, CENPW, CHRNE, PPP1R27, SNX14, RPS26, PLA2G2E, NFE2L2, MDH1B, BASP1-AS1, PCDH12,
BICD1, SMG5, AGTRAP, SNORA11B, MRM3, ARFGAP1, ACADS, SLC7A1, B9D2, BLOC1S5-TXNDC5, LSM4, CDHR2, CRELD2, GCA, PRPF8, HSPA4L, FLYWCH2, CXCL1, C20orf202, RTL8B, RLIM, ATP9B, PLAGL1, SRPK1, CRAMP1,
QPRT, IRS4, RBM47, PIK3C3, FDXR, MIR210HG, RABGAP1, SULT1A3, NICN1, DYNLRB2, CABP1, ALDH18A1, ALKBH1, TMEM238, RRP1B, FASTK, JTB, LMAN2, DUX4, EPS15L1, ANKRD20A3P, FER, SNHG3, SHARPIN, DHRS2,
DBIL5P, SLC13A3, GTPBP10, TM7SF3, SCARNA13, MIR7-2, SCLT1, LIPT1, SLC36A1, NLRP10, KATNBL1, SYVN1, NFX1, ARF1, MOGS, NUP88, EML6, RREB1, TATDN1, DUSP13B, LLGL2, FBF1, GTF2IP1, PUF60, ABAT,
BFAR, BAX, SMIM24, DDX24, CC2D1A, TGS1, NUP188, RASD2, TMEM121, MIR2682, THSD1, MAD2L1BP, PPIE, GPR32, GTF2IRD1, TMEM80, DPH1, ARPC5L, PSMD7, CAVIN1, NSRP1, PHYHD1, GLRX, ENO2, CALR3,
KLHDC4, CENPT, GTF2F1, MIOS, PDPR, SMPD3, TMEM242, CPN2, NOX5, HPS6, HADH, LOC388242, PEDS1-UBE2V1, EIF1B, HPCAL1, ATP1B3, SNN, PPP1R3E, FBXO36, OGFR, PNMT, NAB2, SNORD114-25, FBP2, TOB2,
RMC1, HIP1, LYRM7, PTPN7, SCAMP4, SLC52A3, SCNN1D, BAG2, KRTCAP2, OMA1, KRT78, ERCC8, C10orf88, MIR378D2, EDA2R, RAB27B, THUMPD1, FABP3, SLC35E4, DGKH, ELK4, ARL2-SNX15, TMEM161B, SLC20A1, EHMT2,
SIL1, AP2B1, ANKRD1, NEURL2, MRPS5, GNG3, ANKRD23, OLFML2A, MEN1, AP3M2, AGFG2, MFSD11, SPTLC1, HEXA, SOWAHD, COX17, TERC, ALDH3A2, TNPO3, CDV3, SNRNP25, PSAP, SDAD1, RAB34, MIR4467,
ADSS1, ECD, ESPN, TADA2B, MIR762, MIR4737, KRTAP10-4, C19orf47, SEPTIN7P2, PSMG3, CSNK1G3, ALX3, SLC3A1, HAUS5, MAPRE1, KBTBD7, TMEM87B, HAGHL, DIAPH1, ENTPD6, NIPBL, FIRRM, MIER1, MRPS22, FLII,
ADD2, HERC3, CIMAP3, KIF5B, IREB2, SH3BGR, M6PR, GAS2, MIR760, MTR, CLIP1, POLA1, OBP2A, EPB41L5, SLC1A7, CAMSAP2, POLR2M, PTPRCAP, LOC100506804, PGGT1B, KCTD5, CRH, SAP25, MIR17HG, ACOT13,
SERF2-C15ORF63, CMIP, CA5BP1, MAP3K11, LFNG, IPO7, CABIN1, KCTD10, MAN1A1, LGALS8-AS1, ST3GAL4, SOS1, MIR3176, RANBP9, NLRX1, TMEM169, MIR4648, MTHFD1L, LOC284344, RBM10, MIR219A2, ZNF22-AS1, FTSJ1, ESS2, CASP6,
MIR3687-1, DHRS7B, ECHDC1, SLC7A11, IKZF5, ZFTRAF1, MSN, RGPD6, CBX6, CSPP1, DDX11, STK17A, LOC100129518, ATF6, HAR1A, APOBEC3H, H3C12, HSP90AB1, DPM2, BRI3BP, COXFA4, NAPA, RAET1K, SH3YL1, KLHL12,
MAGOHB, DENND5A, FBXO38, C19orf48P, TANK, MRPL28, TMEM108, DKKL1, ID1, MIR136, TAF1, PEG3, PHF12, MOGAT1, NSMCE4A, DMAC2L, MRM2, RPS13, SEC11A, MZT2A, TADA3, TBC1D25, IFI6, PAK3, AFG3L2,
MIR196A1, LMAN1L, LRP8, SLC39A6, MOCS3, MOSPD1, SNORA6, C7orf33, CHURC1-FNTB, LOC100130093, DNM1P41, GCDH, ANKRD18A, SEC14L5, TAFAZZIN, TACC3, RHOJ, SNORA36B, RPS4Y1, GUSBP2, RPUSD2, CALU, NR2C2AP, MIR4470, MUCL3,
SNX32, NBPF15, OGG1, LIMA1, CEP20, PSMC3, DDX18, ACHE, MX2, PCIF1, IRF8, FAM86B2, HCCS, FAM138E, KRT23, PSME3IP1, RP9P, SECISBP2L, CD24, ASAH1, RPS27, JMJD1C, HSPBP1, PPIF, KTN1,
MTRNR2L10, COQ8B, NPHP4, SNORD72, CHMP1B, GABARAP, OCRL, TNFRSF10A-DT, SCAMP5, LIN52, NUDT17, CD274, SUCLG1, REEP4, INAVA, GNPAT, TMEM143, MOAP1, LINC00221, AGPAT2, GALM, CFH, LIN54, SMNDC1, MYRIP,
STC2, PPP2R5A, RDH8, DDIT4, ASGR2, SNORA52, PRELID2, PLGRKT, GARRE1, ADM2, RNASE7, ATP6V1H, BCL2, HOMEZ, GPX1, MAN2A2, CATSPERG, TMEM127, FAM13B, CYP1A1, RNF157, DSCR4, PDK2, H3C4, SETX,
EXT1, BZW2, TMEM129, HNRNPUL1, BMI1, IFI27L1, FTX, RPLP0, FANCD2, LAS1L, LIPG, AKR1E2, L3HYPDH, PEX10, SPATC1L, TIGD6, ATP6V1G1, MIR3661, FOXD4L3, MST1, SNAR-B2, H2AC11, COMMD7, MIR4311, FOXP1,
PRKCZ, BCLAF1, MIR338, GNA11, PPP1R7, MIR20A, CUTC, COA5, HACE1, MLH1, CCNJ, SLC6A10P, NOTUM, HYAL2, OLIG2, ITGBL1, FKBP5, HADHA, LSR, BANF1, HS3ST3A1, MTRR, SERHL, SLC25A20, ATP2C2,
TADA1, QSOX1, SAP30, AVL9, PRKAR1A, CREB3L1, NME7, MIR17, PDCD2, ARFGEF3, ENY2, KANK1, LRRK1, NIT2, CEMP1, MTF1, SLC66A1LP, KLF12, LOC654342, BCL3, SIGLEC17P, SEM1, TEKT4P2, PGRMC1, DUX4L5,
PGBD2, RMND5A, NLGN3, CRLF3, CSNK1G1, SMARCAL1, BIRC7, HCFC2, RMI1, RPL32, PDE3B, CHCHD7, PPIAL4C, HPS5, CRYGN, BRD4, CEP85L, IKZF3, NUDCD1, MFSD2B, SUCO, BEX3, CELP, PPIL6, SIX2,
LCORL, TFB1M, CCDC7, DUSP11, NDUFB7, DNAJC6, TNFSF13B, NDUFV2, PDIK1L, GLIPR1L1, MTRNR2L3, EXOC4, CYP2U1, C1orf220, PSMB7, FABP6, NECTIN1, MIR3065, RYK, CAPN9, PTPRM, RPP38-DT, BLOC1S1, CALCOCO2, MRPL4,
CBX8, ABCD3, KLHL18, INO80, PLK5, SNORA10, CBX2, SPESP1, AUNIP, MAP4K2, LIMD1, PEX13, TMEM50B, MAN1A2, PDCD4, HNRNPA1P10, PCDHA9, SLC9A1, RND1, FAM156A, NFAT5, RANBP1, STX7, SPC25, NADSYN1,
FDXACB1, PRR19, CABLES1, BAG4, PABPC4, PRMT2, COX8A, DLL3, MAPK3, ASNSD1, LOXL3, RCVRN, LRRC52, BOLA2, LOC100506746, IFT80, NUDT4, RPL8, NUP42, PRDM8, MAGEC1, ACCSL, CLIC2, RNF11, FAM227B,
ALKAL2, NDOR1, MTRNR2L1, RASL11A, MED16, MICU1, GTF3C2, SNORA67, TCIRG1, GOLGA6C, STAC3, SP2, HTRA3, CLBA1, RPL41, RNF5P1, CAND1, ABHD13, MARCHF3, FAM225B, ACSM2A, DGCR5, RRM2B, PMFBP1, LINC02875,
NDST1, RPL24, SNORA57, REEP3, PRDX4, CBLC, CNRIP1, TM4SF4, RPP14, NT5C2, LRRC41, ART3, LAGE3, NEUROG1, CCDC144BP, TMEM186, PPP4R3B, CDKN1A, CFAP92, MTCH2, MIR92B, LOC100286922, PPP2R5E, CTIF, FKBP2,
GPR85, NTN3, RBX1, CCL20, RAET1G, CLN5, CAB39, NDUFA5, MIR191, NCSTN, DCP1A, TMEM101, ABCB7, SMCO4, MACROH2A1, FAM32A, FXR1, OIP5-AS1, SPTBN4, TMEM38B, DENND4A, CA14, KRT13, SOX8, LIN28B,
SNORD139, NUDT19, PRPSAP1, LNPK, CDC14A, TMEM184C, RPL7L1, IRF3, BMAL1, PRORP, DYNC1H1, ATPAF2, RMND5B, SLC27A4, CHLSN, FAM197Y2, PPP1R12C, BEST4, PET100, RCC1, MIR4276, NOS3, CDK5RAP1, IKBKB, GK5,
C1QL1, RAB5A, REM1, MRPS30, MIR1914, NPAS2, CTHRC1, SGCZ, RIGI, PDE6D, CRADD, GPR17, RNF128, CSF2, CCAR2, NEU3, PLPP2, ETF1, GPR139, CD248, SYNGR3, SRSF1, ADRA2B, FBXW5, ALK,
IKBKG, TEC, CPT1A, SCAMP1, MAX, PPFIBP1, MMP15, CLIC4, KLRG2, ATXN7L2, SLC35C1, PLOD3, GPAT2, CASZ1, MTUS1, AFDN, CELSR3, CROCCP2, PDCD1, CILP, SCAF11, RND2, TENT5B, SPATS2, CHAC2,
CNKSR3, CIDEC, SNORD114-29, PRPF31, FH, MED24, POLR2E, PROB1, CATSPERD, KIF24, AREG, PTBP2, EXOC3L2, RNF123, SPTY2D1, DPYSL2, LOC653712, MIR3179-2, RANBP10, SLC2A2, ENTPD5, NSUN5P2, SS18, HCN3, TMX2-CTNND1,
RPS12, JAG2, SREBF2, LOC541473, ACTMAP, THPO, PUS1, LAMA1, DTNA, DNASE1L1, PROSER3, ADGRA1, DCTPP1, RAB5IF, TCERG1, NLGN4X, DCDC1, CLCN4, S100A13, SRPRA, CAB39L, PPP3CA-DT, CXorf66, RPTOR, TGIF2,
TNIP2, PNPLA3, EXOSC3, PGPEP1, PHF5A, SACK1G, TFRC, BMPR1B, TMEM141, FAAP100, CNOT6, GPATCH11, PLXNB2, RAB5B, SMAD5, TBC1D12, TMT1B, GDPD3, SLC6A11, PRELID1, HERC5, GTF3C3, TAX1BP3, TM9SF2, MED17,
NCKIPSD, NOCT, ARMCX5-GPRASP2, LOC100507194, SMC5, BUD31, ARHGAP35, SIRT6, SNX27, AGK, MEX3A, SSTR3, IRX4, KLHL20, KRT18, RAB3A, FAM86C2P, GPR137B, SLC25A19, SPATA2L, AHSA2P, SNORD17, NTPCR, ARID1A, RASSF2,
IL27, SNAR-H, ERO1B, NPPC, C9orf50, RNF14, GTF2H2, SMG9, FBXW9, FOSL2, MIR564, C11orf96, KCNAB2, LGALS3BP, EMP3, CNPY2, SMIM15, POLDIP2, PIGM, KIF2C, ARSG, DLX1, LOC440600, ANXA9, EIF5A,
ACAP3, AGPAT4, SNORA48, RUNDC3A, FOXM1, NDUFAF8, HNRNPUL2, MIR4757, SEC14L1, MIR3960, KPNA4, ACYP1, MRPS7, SERPINB5, MMADHC, RAP2B, IGFBP6, H3C2, ISM1, LEFTY2, SNORA9, DAGLB, DACH2, MVB12B, HOXD10,
ITPRIPL1, RAMP2, COMMD2, ASGR1, SNORD1A, SAMD12-AS1, ABHD17A, GMPR2, MTMR12, COQ10A, CANX, SMURF1, EIF4H, GSN, ADAT3, MCF2L, CAPS2, DENND4B, CDK2AP2, ETV1, ELAVL3, DCAF13, S100A4, MUC15, NTMT1

Set: USF1
upstream transcription factor 1. This gene encodes a member of the basic helix-loop-helix leucine zipper family, and can function as a cellular transcription factor. The encoded protein can activate transcription through pyrimidine-rich initiator (Inr) elements and E-box motifs. This gene has been linked to familial combined hyperlipidemia (FCHL). Alternative splicing of this gene results in multiple transcript variants. A related pseudogene has been defined on chromosome 21. [provided by RefSeq, Feb 2013] (NCBI Entrez Gene Database, 7391)
Link: http://www.ncbi.nlm.nih.gov/gene/7391
